Organism: Homo sapiens
Source: Probes & Drugs

Targets (7):
- DRD3 (dopamine receptor D3): cellular pActivity 7.71
- ADRA1B (adrenoceptor alpha 1B): biochemical pActivity 6.17
- DRD2 (dopamine receptor D2): biochemical pActivity 7.71; cellular pActivity 7.09
- ADRA1A (adrenoceptor alpha 1A): biochemical pActivity 6.17
- DRD4 (dopamine receptor D4): cellular pActivity 6.64
- HTR1A (5-hydroxytryptamine receptor 1A): biochemical pActivity 7.75
- ADRA1D (adrenoceptor alpha 1D): biochemical pActivity 6.17

Compound: PD184101
